liver (part 4 of 5)
Danio rerio, Alliance of Genome Resources curated wild-type expression

Solid compound organ with three lobes that has many functions including bile production, blood detoxification, the production of critical plasma proteins and clotting factors, complement proteins  and the storage of many substances, such as lipids, amino acids, iron, and glycogen. Female fish produce vitellogenins in the liver.

Identifier: ZFA:0000123
Parent terms: is a anatomical entity; is a solid compound organ; part of liver and biliary system; part of digestive system
Child terms with annotated genes: hepatic portal vein (1); hepatic sinusoid (6); bile canaliculus (1); intrahepatic bile duct (9); hepatocyte (34)
Aspect: zebrafish anatomy

Genes expressed here, continued:
- cbx8b (chromobox 8b): (Adult, RT-PCR) PMID:32230868
- cyld: (Adult, RT-PCR) PMID:33982884
- gjb9a: (Adult, RT-PCR) PMID:18649188
- trpm7: (Larval:Days 21-29, RNA in situ) PMID:15823540
- mgll: (Larval:Protruding-mouth, RNA in situ) PMID:27623930; (Adult, RT-PCR) PMID:34111526
- mtr: (Pharyngula:High-pec, RNA in situ); (Hatching:Long-pec, RNA in situ); 2 more
- clcn6: (Adult, RT-PCR) PMID:26327813
- trmu: (Larval:Day 5, RNA in situ) PMID:30137487
- nkl.2: (Adult, RT-PCR) PMID:25813149
- cd180: (Adult, RT-PCR) PMID:25681741
- dnmt3bb.2 (DNA methyltransferase 3 beta, tandem duplicate b.2): (Adult, RT-PCR) PMID:22450363
- sdr16c5b: (Adult, RT-PCR) PMID:16631158
- slc4a4a: (Adult, RT-PCR) PMID:19625604
- adgre17: (Adult, RT-PCR) PMID:25715737
- efnb1: (Pharyngula:Prim-15, RNA in situ); (Pharyngula:Prim-15, immunohistochemistry) PMID:27825440; 3 more
- foxa2 (forkhead box A2): (Larval:Protruding-mouth, RNA in situ) PMID:17676975; (Larval:Protruding-mouth, RNA in situ) PMID:16099813; 3 more
- kng1: (Larval:Day 5, RNA in situ) PMID:16631158; (Adult, RT-PCR) PMID:16631158; 2 more
- slc40a1: (Adult, RT-PCR) PMID:18987288; (Adult, RT-PCR) PMID:15902304
- cfl1: (Adult, RT-PCR) PMID:34601007
- slc22a7b.3: (Adult, RT-PCR) PMID:27519738
- eef1a1a: (Adult, RT-PCR) PMID:31950975
- gpr173: (Adult, RT-PCR) PMID:32208925
- impdh1a: (Adult, RT-PCR) PMID:25714999
- onecut3a: (Hatching:Long-pec, RNA in situ) PMID:18095340; (Larval:Protruding-mouth, RNA in situ) PMID:18095340; 1 more
- tbx2b: (Adult, RT-PCR) PMID:34613771
- nos2a (nitric oxide synthase 2a, inducible): (Adult, RT-PCR) PMID:39252166; (Adult, RT-PCR) PMID:19501636
- ugt2a2: (Adult, RT-PCR) PMID:24728488; (Pharyngula:High-pec, RNA in situ); 2 more
- tomm22: (Larval:Day 4, RNA in situ) PMID:20483998; (Larval:Protruding-mouth, RNA in situ) PMID:20483998; 1 more
- slco5a1a: (Adult, RT-PCR) PMID:19931635
- adgra2: (Adult, RT-PCR) PMID:25715737
- id1: (Adult, RT-PCR) PMID:26227973
- tet3: (Adult, RT-PCR) PMID:24396069
- fgfr4: (Adult, RT-PCR) PMID:22820869; (Adult, RT-PCR) PMID:32332781; 1 more
- acat2: (Pharyngula:High-pec, RNA in situ); (Hatching:Long-pec, RNA in situ)
- c3a.4: (Adult, RT-PCR) PMID:24926798
- ddx46: (Hatching:Long-pec, RNA in situ) PMID:22442707; (Larval:Protruding-mouth, RNA in situ) PMID:22442707; 1 more
- ugt1b3 (UDP glucuronosyltransferase 1 family, polypeptide B3): (Adult, RT-PCR) PMID:24728488
- ugt2a4: (Adult, RT-PCR) PMID:24728488
- ids: (Larval:Day 5, RNA in situ) PMID:19761845; (Adult, RT-PCR) PMID:19761845; 1 more
- aldh8a1: (Larval:Protruding-mouth, RNA in situ) PMID:18262854; (Larval:Day 5, RNA in situ) PMID:18262854
- krtcap2: (Hatching:Long-pec, RNA in situ); (Pharyngula:High-pec, RNA in situ)
- jag1a: (Larval:Day 4, RNA in situ) PMID:37255715; (Larval:Protruding-mouth, RNA in situ) PMID:15509774; 1 more
- msmo1: (Larval:Day 5, RNA in situ) PMID:32430393; (Juvenile:Days 45-89, RNA in situ) PMID:32430393; 1 more
- lum: (Adult, RT-PCR) PMID:20551313
- opn4xb: (Adult, expression assay) PMID:26450929
- st8sia6: (Adult, RT-PCR) PMID:30405127
- keap1a: (Adult, RT-PCR) PMID:18057000
- adkb (adenosine kinase b): (Hatching:Long-pec, RNA in situ); (Pharyngula:High-pec, RNA in situ)
- tp53: (Adult, RT-PCR) PMID:25923904; (Adult, RT-PCR) PMID:16799861; 6 more
- apln: (Adult, RT-PCR) PMID:30631305
- oxct1b: (Larval:Day 5, RNA in situ); (Larval:Protruding-mouth, RNA in situ); 2 more
- il6r: (Adult, RT-PCR) PMID:22107841
- utp3: (Adult, immunohistochemistry) PMID:30773582; (Adult, western) PMID:30773582
- ces3: (Larval:Day 5, RNA in situ) PMID:23744565
- ticam1: (Adult, RT-PCR) PMID:18390719
- perp: (Hatching:Long-pec, RNA in situ) PMID:15529176; (Pharyngula:Prim-25, RNA in situ) PMID:15529176
- gsta3: (Adult, mass spec) PMID:29361160
- fgfr1a: (Adult, RT-PCR) PMID:32332781; (Adult, RT-PCR) PMID:22820869
- snx7: (Larval:Protruding-mouth, RNA in situ) PMID:22213104
- egfra: (Larval:Day 4, RT-PCR) PMID:26379158; (Larval:Protruding-mouth, RNA in situ) PMID:26379158; 3 more
- st6gal2b: (Adult, RT-PCR) PMID:30405127; (Adult, RT-PCR) PMID:20855889
- crp1: (Adult, RT-PCR) PMID:28915434
- adgrl4: (Adult, RT-PCR) PMID:25715737
- blvrb: (Larval:Day 5, RNA in situ) PMID:27760386; (Adult, RT-PCR) PMID:27671773; 1 more
- tlr3: (Adult, RT-PCR) PMID:14687933; (Adult, RT-PCR) PMID:16777275; 1 more
- gpc3 (glypican 3): (Larval:Protruding-mouth, RNA in situ) PMID:23336978
- tlr9: (Adult, RT-PCR) PMID:24282308; (Adult, RT-PCR) PMID:16777275
- cebpb: (Pharyngula:Prim-15, RNA in situ); (Pharyngula:Prim-25, RNA in situ); 6 more
- pcnt: (Pharyngula:High-pec, RNA in situ); (Hatching:Long-pec, RNA in situ)
- st3gal3a: (Pharyngula:Prim-25, RNA in situ) PMID:25534026; (Adult, RT-PCR) PMID:30405127
- cd4-2.1 (CD4-2 molecule, tandem duplicate 1): (Adult, RT-PCR) PMID:26083432
- cox5b2: (Adult, RT-PCR) PMID:20233836
- zgc:113210: (Adult, RT-PCR) PMID:19693699
- anxa4: (Pharyngula:Prim-15, RNA in situ) PMID:25176043; (Larval:Protruding-mouth, immunohistochemistry) PMID:29091294; 2 more
- egf: (Adult, RT-PCR) PMID:15115721; (Adult, RT-PCR) PMID:35111746
- plaat1l.1: (Juvenile:Days 45-89, RT-PCR) PMID:38977258
- rpl27: (Hatching:Long-pec, RNA in situ) PMID:23697888
- spata2: (Adult, RT-PCR) PMID:17486545
- ptgs1: (Adult, RT-PCR) PMID:12011329; (Adult, RT-PCR) PMID:17112475
- tfeb: (Adult, RT-PCR) PMID:34111526
- hao2: (Pharyngula:Prim-15, RNA in situ); (Hatching:Long-pec, RNA in situ); 2 more
- epg5: (Adult, RT-PCR) PMID:30806141
- fgg: (Pharyngula:Prim-15, RNA in situ); (Pharyngula:High-pec, RNA in situ); 11 more
- mt-nd1: (Adult, RT-PCR) PMID:34111526
- zar1: (Larval:Day 5, RNA in situ) PMID:16631158; (Adult, RT-PCR) PMID:16631158; 2 more
- ace2: (Adult, RT-PCR) PMID:40813900; (Adult, RT-PCR) PMID:34880395
- npm1a: (Hatching:Long-pec, RNA in situ); (Pharyngula:High-pec, RNA in situ); 2 more
- sacs: (Adult, RT-PCR) PMID:23280630
- c9: (Larval:Protruding-mouth, RNA in situ) PMID:16631158; (Adult, RT-PCR) PMID:16631158; 3 more
- olfm1b: (Larval:Protruding-mouth, RNA in situ) PMID:16631158; (Larval:Day 5, RNA in situ) PMID:16631158; 2 more
- acot20: (Adult, RT-PCR) PMID:21481936
- nlrb5 (NOD-like receptor family B, member 5): (Adult, RT-PCR) PMID:24858030
- calr3b: (Hatching:Long-pec, RNA in situ); (Pharyngula:High-pec, RNA in situ)
- p4ha3: (Pharyngula:Prim-25, RNA in situ); (Pharyngula:High-pec, RNA in situ); 3 more
- s100a10a: (Adult, RT-PCR) PMID:18275604
- hsp70.1: (Adult, RT-PCR) PMID:15984772; (Adult, RT-PCR) PMID:16799861
- ccng1: (Larval:Protruding-mouth, RNA in situ) PMID:16322560
- cpt1aa: (Larval:Protruding-mouth, RNA in situ) PMID:41307307; (Larval:Day 4, RNA in situ) PMID:41307307; 8 more
- cyp2y3 (cytochrome P450, family 2, subfamily Y, polypeptide 3): (Juvenile:Days 45-89, RT-PCR) PMID:25064675; (Larval:Day 4, RNA in situ) PMID:36477359; 1 more
- adamts5: (Adult, RT-PCR) PMID:25879701
- ifng1: (Adult, RT-PCR) PMID:31562209; (Adult, RT-PCR) PMID:16777275
- ltv1: (Hatching:Long-pec, RNA in situ) PMID:34692673; (Larval:Protruding-mouth, RNA in situ) PMID:34692673
- cfhl1: (Adult, RT-PCR) PMID:20668901
- eps8l3b: (Adult, RT-PCR) PMID:29042681
- wnt11: (Larval:Protruding-mouth, RNA in situ) PMID:21215262
- il10: (Adult, RT-PCR) PMID:39252166; (Adult, RT-PCR) PMID:22507197
- vcp (valosin containing protein): (Larval:Day 5, RNA in situ) PMID:25064675; (Adult, RT-PCR) PMID:25064675
- apoa4b.3: (Larval:Day 4, RNA in situ) PMID:25633982; (Larval:Day 5, RNA in situ) PMID:25633982; 1 more
- gpc6b (glypican 6b): (Larval:Protruding-mouth, RNA in situ) PMID:23336978
- pck2: (Hatching:Long-pec, RNA in situ); (Larval:Day 5, RNA in situ); 6 more
- g6pc1b: (Adult, RT-PCR) PMID:32332781
- blvra: (Adult, RT-PCR) PMID:27671773
- onecut1: (Hatching:Long-pec, RNA in situ) PMID:15385156; (Larval:Day 5, RNA in situ) PMID:15385156; 1 more
- vtg8: (Adult, RT-PCR) PMID:22205629
- qars1: (Hatching:Long-pec, RNA in situ) PMID:34872004; (Larval:Protruding-mouth, RNA in situ) PMID:34872004; 2 more
- tuba1b: (Adult, RT-PCR) PMID:17492136
- sirt1: (Adult, RT-PCR) PMID:30208422; (Adult, RT-PCR) PMID:21997755
- cry5: (Adult, RT-PCR) PMID:27614751
- slc6a14: (Adult, RT-PCR) PMID:29042681
- ldhbb (lactate dehydrogenase Bb): (Adult, RT-PCR) PMID:16631158; (Larval:Day 4, RNA in situ) PMID:16631158; 3 more
- igfbp2b: (Larval:Day 4, RNA in situ) PMID:19081843; (Adult, RT-PCR) PMID:19081843
- etnppl: (Larval:Day 5, RNA in situ); (Pharyngula:High-pec, RNA in situ); 1 more
- socs9: (Adult, RT-PCR) PMID:39334830
- selenbp1: (Adult, RT-PCR) PMID:29738878; (Pharyngula:High-pec, RNA in situ); 2 more
- gsta.2: (Adult, mass spec) PMID:29361160
- slco2a1: (Adult, RT-PCR) PMID:19931635
- klf15: (Pharyngula:High-pec, RNA in situ); (Hatching:Long-pec, RNA in situ)
- col28a2b: (Adult, immunohistochemistry) PMID:26235539
- apol1 (apolipoprotein L1): (Adult, immunohistochemistry) PMID:27138898; (Adult, RT-PCR) PMID:27138898
- slc38a9: (Larval:Protruding-mouth, RNA in situ) PMID:35457018; (Larval:Day 4, RNA in situ) PMID:35457018; 2 more
- slc47a4: (Adult, RT-PCR) PMID:27357367
- abch1: (Adult, RT-PCR) PMID:19926124
- pparab (peroxisome proliferator-activated receptor alpha b): (Juvenile:Days 45-89, RT-PCR) PMID:31950220; (Larval:Days 14-20, RT-PCR) PMID:26583037; 4 more
- cyp24a1 (cytochrome P450 family 24 subfamily A member 1): (Juvenile:Days 30-44, RT-PCR) PMID:28514663; (Adult, RT-PCR) PMID:28514663; 2 more
- fbxo7: (Adult, western) PMID:23133663
- neu3.4: (Adult, RT-PCR) PMID:32686823; (Adult, RT-PCR) PMID:30405127
- jun (Jun proto-oncogene, AP-1 transcription factor subunit): (Adult, RT-PCR) PMID:16799861; (Adult, RT-PCR) PMID:15984772
- tefa (TEF transcription factor, PAR bZIP family member a): (Adult, RT-PCR) PMID:9434145
- gstp1.2: (Larval:Day 5, RNA in situ) PMID:16631158; (Larval:Day 5, RNA in situ) PMID:32987694; 6 more
- polr1a: (Hatching:Long-pec, RNA in situ); (Pharyngula:High-pec, RNA in situ)
- rnf128a: (Hatching:Long-pec, RNA in situ); (Pharyngula:High-pec, RNA in situ)
- fbp1a: (Juvenile:Days 45-89, RT-PCR) PMID:35474468; (Adult, RT-PCR) PMID:32332781; 1 more
- cyp19a1b (cytochrome P450 family 19 subfamily A member 1b): (Adult, RT-PCR) PMID:18590525
- trim25: (Adult, RT-PCR) PMID:42103230
- opn8b: (Adult, expression assay) PMID:26450929
- aqp8a.1: (Larval:Day 4, RNA in situ) PMID:27264560; (Adult, RT-PCR) PMID:20149227; 2 more
- adgrf8: (Adult, RT-PCR) PMID:25715737
- icmt: (Larval:Day 5, RNA in situ)
- fkbp5: (Adult, RT-PCR) PMID:40789160; (Adult, RT-PCR) PMID:31693487
- stk11: (Larval:Day 4, RNA in situ) PMID:20925120; (Larval:Protruding-mouth, RNA in situ) PMID:20925120; 1 more
- sgpl1: (Adult, RT-PCR) PMID:23229546
- ptgir: (Adult, RT-PCR) PMID:23770421
- slc26a3.1: (Adult, RT-PCR) PMID:19641131
- epb41b: (Adult, western) PMID:20887560
- tjp3: (Hatching:Long-pec, RNA in situ); (Pharyngula:High-pec, RNA in situ)
- rnasel3: (Adult, RT-PCR) PMID:17347156; (Adult, RNA in situ) PMID:18852033; 1 more
- stub1: (Adult, RT-PCR) PMID:34630034
- tmsb (thymosin, beta): (Adult, RT-PCR) PMID:30703548
- lygl1: (Adult, RT-PCR) PMID:36551460
- ankrd45: (Adult, RT-PCR) PMID:31208154; (Larval:Day 5, RNA in situ) PMID:31208154
- dcc: (Adult, RT-PCR) PMID:12351191
- vtg4: (Adult, northern) PMID:15979250; (Adult, expression assay) PMID:29882000; 2 more
- prdx4: (Pharyngula:High-pec, RNA in situ); (Larval:Day 5, RNA in situ); 1 more
- ehd3: (Adult, RT-PCR) PMID:35149593
- g6pc1a.1: (Adult, RT-PCR) PMID:38803914; (Adult, RT-PCR) PMID:25759395; 5 more
- ada2a: (Adult, RT-PCR) PMID:17950365
- gjb1a: (Juvenile:Days 45-89, RT-PCR) PMID:24811980; (Adult, RT-PCR) PMID:18649188
- id2b: (Larval:Protruding-mouth, RNA in situ) PMID:26022495
- shbg: (Larval:Day 4, RNA in situ) PMID:28982700; (Adult, RT-PCR) PMID:18483148; 1 more
- srfb: (Adult, RT-PCR) PMID:18415940
- wu:fc23b05 (wu:fc23b05): (Larval:Protruding-mouth, RNA in situ); (Larval:Day 5, RNA in situ)
- dnmt3bb.3: (Adult, RT-PCR) PMID:22450363
- ugt1a1: (Adult, RT-PCR) PMID:24728488; (Larval:Day 4, RNA in situ) PMID:28982700
- rpl30: (Hatching:Long-pec, RNA in situ) PMID:23697888
- atp6v0ca: (Adult, RT-PCR) PMID:23375000
- cyp2k19: (Larval:Protruding-mouth, RNA in situ) PMID:16631158; (Larval:Day 5, RNA in situ) PMID:16631158; 1 more
- hspa13: (Larval:Day 4, RNA in situ) PMID:29872546
- ch25hl1.2: (Adult, RT-PCR) PMID:28789986
- ugt5g1: (Adult, RT-PCR) PMID:24728488
- rnd2: (Hatching:Long-pec, RNA in situ) PMID:30504219; (Pharyngula:Prim-15, RNA in situ) PMID:30504219
- ifit13p: (Adult, RT-PCR) PMID:24950240
- ltbp3: (Hatching:Long-pec, RNA in situ) PMID:31828546
- ggh: (Adult, RT-PCR) PMID:38324257; (Juvenile:Days 30-44, RT-PCR) PMID:38324257
- ercc2: (Adult, RT-PCR) PMID:17662478; (Adult, RT-PCR) PMID:22187342
- cbr1l: (Pharyngula:High-pec, RNA in situ); (Hatching:Long-pec, RNA in situ); 1 more
- foxa3 (forkhead box A3): (Larval:Protruding-mouth, RNA in situ) PMID:24685482; (Larval:Protruding-mouth, RNA in situ) PMID:17289917; 87 more
- atp6ap2: (Larval:Day 5, RT-PCR) PMID:22465374; (Larval:Day 5, RNA in situ) PMID:22465374
- col4a5: (Pharyngula:Prim-25, RT-PCR) PMID:37002899; (Larval:Day 5, RNA in situ)
- adob: (Larval:Day 5, RNA in situ); (Pharyngula:High-pec, RNA in situ); 1 more
- ahr1a: (Hatching:Long-pec, RNA in situ) PMID:28817646; (Adult, RT-PCR) PMID:12130674
- lmo7a: (Hatching:Long-pec, RNA in situ) PMID:19035355; (Larval:Day 4, RNA in situ) PMID:19035355
- ch25hl3: (Adult, RT-PCR) PMID:28789986
- ppp1cb: (Adult, RT-PCR) PMID:22205629
- coasy (Coenzyme A synthase): (Adult, RT-PCR) PMID:27892483
- acta2: (Larval:Day 5, RT-PCR) PMID:31016744; (Larval:Day 5, RT-PCR) PMID:27562099; 1 more
- pink1: (Adult, RT-PCR) PMID:20600915; (Adult, RT-PCR) PMID:20141529; 1 more
- baxa: (Adult, RT-PCR) PMID:15984772; (Adult, RT-PCR) PMID:16799861
- unc93b1: (Adult, RT-PCR) PMID:24282308
- rps6: (Adult, RT-PCR) PMID:16631158
- tyrobp: (Adult, RT-PCR) PMID:17719728
- pdia5: (Pharyngula:High-pec, RNA in situ); (Hatching:Long-pec, RNA in situ)
- cers4a: (Larval:Day 5, RNA in situ) PMID:23203913
- tap2c: (Adult, RT-PCR) PMID:15984772
- cox6b1: (Adult, RT-PCR) PMID:20233836
- ahr2: (Adult, RT-PCR) PMID:12130674
- greb1: (Adult, RT-PCR) PMID:28606834
- gsta.1: (Larval:Day 5, RNA in situ) PMID:22046393; (Adult, RT-PCR) PMID:25461745; 2 more
- lipf: (Adult, RT-PCR) PMID:34111526; (Adult, expression assay) PMID:34111526
- crp5: (Adult, RT-PCR) PMID:28915434
- pcbd1: (Pharyngula:High-pec, RNA in situ); (Hatching:Long-pec, RNA in situ)
- rpl36a: (Larval:Protruding-mouth, RNA in situ) PMID:23697888
- pparg (peroxisome proliferator-activated receptor gamma): (Juvenile:Days 45-89, RT-PCR) PMID:31950220; (Adult, RT-PCR) PMID:22205629; 7 more
- adgre5b.3: (Adult, RT-PCR) PMID:25715737
- apoa1a: (Adult, RT-PCR) PMID:28107429; (Adult, RT-PCR) PMID:22205629
- ar: (Adult, RT-PCR) PMID:17942797; (Adult, RT-PCR) PMID:18590525; 1 more
- tpp1: (Adult, RT-PCR) PMID:28437249
- ch25hl1.1: (Adult, RT-PCR) PMID:28789986
- foxa1: (Pharyngula:High-pec, RNA in situ) PMID:15939380; (Pharyngula:High-pec, RNA in situ) PMID:16322560; 15 more
- gjb10: (Adult, RT-PCR) PMID:18649188
- abcc1: (Adult, RT-PCR) PMID:20842442
- ptch2: (Larval:Day 5, RT-PCR) PMID:23336978
- rpl5a: (Larval:Day 5, RNA in situ) PMID:16631158; (Adult, RT-PCR) PMID:16631158; 2 more
- ccn2a: (Juvenile:Days 45-89, RT-PCR) PMID:17997003
- faah2a (fatty acid amide hydrolase 2a): (Larval:Day 4, RNA in situ) PMID:29304078
- aars1: (Hatching:Long-pec, RNA in situ) PMID:34872004; (Larval:Day 4, RNA in situ) PMID:34872004; 1 more
- pinx1: (Pharyngula:Prim-25, RNA in situ); (Adult, northern) PMID:18583067; 4 more
- arf6b: (Larval:Day 4, RNA in situ) PMID:26379158; (Larval:Protruding-mouth, RNA in situ) PMID:26379158
- tlr18: (Adult, RT-PCR) PMID:14687933
- atp7a: (Adult, RT-PCR) PMID:18987288
- cfhl2: (Hatching:Long-pec, RNA in situ); (Pharyngula:High-pec, RNA in situ); 2 more
- plg: (Adult, RT-PCR) PMID:16631158; (Larval:Day 4, RNA in situ) PMID:16631158; 2 more
- irx3a: (Adult, RT-PCR) PMID:39414090; (Adult, western) PMID:39414090
- card9 (caspase recruitment domain family, member 9): (Adult, RT-PCR) PMID:19699229
- cox5aa: (Adult, RT-PCR) PMID:20233836; (Hatching:Long-pec, RNA in situ); 3 more
- nfkbib (nuclear factor of kappa light polypeptide gene enhancer in B-cells inhibitor, beta): (Pharyngula:Prim-15, RNA in situ); (Pharyngula:Prim-25, RNA in situ)
- txndc12: (Adult, RT-PCR) PMID:30359749
- gc: (Larval:Protruding-mouth, RNA in situ) PMID:20471496; (Larval:Protruding-mouth, RNA in situ) PMID:30348863; 11 more
- igfbp1b: (Hatching:Long-pec, RNA in situ) PMID:18769480; (Larval:Days 7-13, RNA in situ) PMID:18769480; 1 more
- st6galnac5b (ST6 (alpha-N-acetyl-neuraminyl-2,3-beta-galactosyl-1,3)-N-acetylgalactosaminide alpha-2,6-sialyltransferase 5b): (Adult, RT-PCR) PMID:30405127
- nr0b1: (Larval:Protruding-mouth, RNA in situ) PMID:16840536; (Larval:Day 5, RNA in situ)
- pfkla: (Adult, RT-PCR) PMID:32332781; (Adult, RT-PCR) PMID:35293264
- plaub: (Adult, RT-PCR) PMID:22733817
- fabp7a: (Adult, RT-PCR) PMID:24299108
- ptger4b: (Adult, RT-PCR) PMID:23770421
- calr3a: (Larval:Day 5, RNA in situ)
- cpa5: (Adult, RT-PCR) PMID:23349717
- cby1: (Adult, RT-PCR) PMID:33131181
- wu:fb80a07: (Larval:Day 5, RNA in situ)
- ndrg1a: (Hatching:Long-pec, RNA in situ); (Hatching:Long-pec, RNA in situ) PMID:34665878; 3 more
- cyp2aa1: (Adult, RT-PCR) PMID:23726801
- cyp3c2: (Adult, RT-PCR) PMID:25073111
- zfpl1: (Adult, RT-PCR) PMID:22210625
- tpt1: (Larval:Day 5, RNA in situ) PMID:16631158; (Larval:Day 4, RNA in situ) PMID:16631158; 2 more
- slc48a1b: (Adult, RT-PCR) PMID:30248094
- bhlhe40: (Larval:Day 5, RNA in situ) PMID:16678499
- cdkn1a: (Larval:Protruding-mouth, RNA in situ) PMID:16322560
- vtg7: (Adult, RT-PCR) PMID:24611554; (Adult, RT-PCR) PMID:22205629; 2 more
- tm9sf4: (Adult, RT-PCR) PMID:20820770
- rpl37: (Hatching:Long-pec, RNA in situ) PMID:23697888
- cyp1c2: (Adult, RT-PCR) PMID:17445853
- cse1l: (Larval:Day 4, RNA in situ) PMID:20933420; (Larval:Day 5, immunohistochemistry) PMID:20933420; 1 more
- sb:cb166: (Pharyngula:High-pec, RNA in situ); (Hatching:Long-pec, RNA in situ)
- aldh7a1: (Pharyngula:Prim-15, RNA in situ); (Pharyngula:High-pec, RNA in situ); 2 more
- gtf3aa: (Larval:Day 5, RT-PCR) PMID:41783558
- pcsk7: (Adult, RT-PCR) PMID:24178295
- wu:fd55c06: (Adult, RT-PCR) PMID:16631158
- tnfsf12: (Adult, RT-PCR) PMID:22161014
- nme2a: (Adult, RT-PCR) PMID:19852809
- pth2ra: (Adult, RT-PCR) PMID:25872007
- ehf: (Adult, RT-PCR) PMID:29042681
- npc1l1: (Juvenile:Days 45-89, RT-PCR) PMID:28725889
- ghrb: (Adult, RT-PCR) PMID:20230916; (Adult, RT-PCR) PMID:35293264; 2 more
- slc16a2: (Adult, RT-PCR) PMID:21952246
- pnpo: (Adult, RT-PCR) PMID:31616300
- cmasb: (Adult, RT-PCR) PMID:30405127
- nots: (Adult, northern) PMID:12354659; (Adult, RT-PCR) PMID:16631158
- itih3b.2: (Hatching:Long-pec, RNA in situ); (Larval:Day 5, RNA in situ); 2 more
- sdha: (Adult, RT-PCR) PMID:17492136
- zranb2: (Adult, RT-PCR) PMID:26740623
- wt1a: (Adult, RT-PCR) PMID:16292775
- iqsec1a (IQ motif and Sec7 domain ArfGEF 1a): (Larval:Day 4, RT-PCR) PMID:26379158
- cox6a2: (Adult, RT-PCR) PMID:20233836
- adgre5b.2: (Adult, RT-PCR) PMID:25715737
- naa80: (Adult, RT-PCR) PMID:39384430
- itgb1b: (Adult, RT-PCR) PMID:16787535
- rgn: (Adult, RT-PCR) PMID:21951853; (Adult, immunohistochemistry) PMID:21951853; 1 more
- aifm1: (Hatching:Long-pec, RNA in situ); (Pharyngula:High-pec, RNA in situ)
- cyp3c3: (Adult, RT-PCR) PMID:25073111
- ccdc80: (Adult, RT-PCR) PMID:25205658
- mep1a.1: (Adult, RT-PCR) PMID:17516848
- dhcr7: (Larval:Day 5, RNA in situ); (Pharyngula:High-pec, RNA in situ); 1 more
- sall4: (Pharyngula:Prim-25, RNA in situ); (Pharyngula:Prim-15, RNA in situ)
- ldha: (Larval:Day 5, RNA in situ) PMID:32379754
- zbtb16a: (Adult, RT-PCR) PMID:26719025
- agr1: (Larval:Day 5, RNA in situ) PMID:25630240
- nid1a (nidogen 1a): (Larval:Day 4, RNA in situ) PMID:29169924; (Larval:Protruding-mouth, RNA in situ) PMID:29169924
- btr22: (Adult, RT-PCR) PMID:25542153
- il4: (Adult, RT-PCR) PMID:31562209
- slc2a13b: (Adult, RT-PCR) PMID:19458281; (Larval:Protruding-mouth, RNA in situ) PMID:19458281
- atp11c: (Larval:Day 4, RNA in situ) PMID:32344036; (Larval:Protruding-mouth, RNA in situ) PMID:32344036
- aggf1: (Adult, RT-PCR) PMID:23197652
- cbx8a: (Adult, RT-PCR) PMID:32230868
- nom1: (Larval:Protruding-mouth, RNA in situ) PMID:24967912; (Hatching:Long-pec, RNA in situ) PMID:24967912
- acsl4a: (Adult, RT-PCR) PMID:24330521
- bckdha: (Adult, RT-PCR) PMID:32710562
- nod2: (Adult, RT-PCR) PMID:19699229; (Adult, RT-PCR) PMID:27856326
- irf4a: (Adult, RT-PCR) PMID:25735871; (Adult, RT-PCR) PMID:27856326
- agtr1a: (Adult, RT-PCR) PMID:34880395
- slc2a8: (Pharyngula:Prim-15, RNA in situ); (Pharyngula:Prim-25, RNA in situ); 1 more
- ifit9: (Adult, RT-PCR) PMID:24950240
- nod1: (Adult, RT-PCR) PMID:19699229
- ppm1kb: (Adult, RT-PCR) PMID:17374715
- nos2b: (Adult, RT-PCR) PMID:19501636
- polr2d: (Adult, RT-PCR) PMID:17492136
- brd9 (bromodomain containing 9): (Adult, RT-PCR) PMID:17937501
- adgrl1b: (Adult, RT-PCR) PMID:25715737
- rnu6ataca: (Adult, RNA in situ) PMID:18022366
- clcn2c: (Adult, RT-PCR) PMID:25236920
- pgrmc2: (Adult, RT-PCR) PMID:31301284
- gig2p: (Adult, RT-PCR) PMID:23593256
- mt-nd2: (Pharyngula:High-pec, RNA in situ); (Hatching:Long-pec, RNA in situ)
- rpl21: (Hatching:Long-pec, RNA in situ) PMID:23697888
- lgals2a: (Adult, RT-PCR) PMID:14693912
- pcsk2: (Adult, RT-PCR) PMID:24178295; (Adult, RT-PCR) PMID:19332069
- slc22a16: (Adult, RT-PCR) PMID:27519738
- ptgs2a: (Adult, RT-PCR) PMID:17112475
- upb1: (Hatching:Long-pec, RNA in situ); (Larval:Day 5, RNA in situ); 1 more
- ca8: (Adult, RT-PCR) PMID:23087022
- acaca: (Juvenile:Days 45-89, RT-PCR) PMID:37068693; (Juvenile:Days 45-89, RT-PCR) PMID:25064675; 9 more
- nipsnap3a: (Larval:Day 5, RNA in situ); (Pharyngula:Prim-25, RNA in situ); 3 more
- cyp26b1: (Adult, RT-PCR) PMID:22205629
- mgst3b: (Larval:Day 5, RNA in situ); (Adult, RT-PCR) PMID:25461745
- adamts6: (Adult, RT-PCR) PMID:25879701
- asb8: (Pharyngula:High-pec, RNA in situ); (Hatching:Long-pec, RNA in situ)
- adgrg10: (Adult, RT-PCR) PMID:25715737
- cbln10 (cerebellin 10): (Larval:Day 4, RNA in situ) PMID:16631158; (Larval:Protruding-mouth, RNA in situ) PMID:16631158; 2 more
- gpc1a: (Larval:Protruding-mouth, RNA in situ) PMID:23336978
- sel1l: (Larval:Protruding-mouth, RNA in situ) PMID:29215726; (Adult, RT-PCR) PMID:29215726
- slc47a3: (Adult, RT-PCR) PMID:27357367
- fgfbp2a: (Larval:Protruding-mouth, RNA in situ) PMID:29551495
- c3b.2: (Adult, RT-PCR) PMID:24926798
- traf4a: (Pharyngula:Prim-25, RNA in situ) PMID:15749085
- btla: (Adult, immunohistochemistry) PMID:31562209
- idh2: (Adult, RT-PCR) PMID:24588364
- shmt1: (Hatching:Long-pec, RNA in situ); (Adult, RT-PCR) PMID:17664250; 2 more
- hsd17b12a: (Adult, RT-PCR) PMID:22061621
- mcc: (Larval:Day 5, RNA in situ) PMID:25183869
- gjb8 (gap junction protein beta 8): (Juvenile:Days 45-89, RT-PCR) PMID:24811980; (Adult, RT-PCR) PMID:20737512; 1 more
- myd88 (MYD88 innate immune signal transduction adaptor): (Adult, RT-PCR) PMID:27856326; (Larval:Day 5, RNA in situ) PMID:30291253; 1 more
- ftr01: (Adult, RT-PCR) PMID:30989427
- rbp4: (Larval:Days 7-13, RNA in situ) PMID:16929533; (Larval:Days 7-13, RNA in situ) PMID:17945029; 7 more
- vdrb: (Larval:Day 4, RNA in situ) PMID:38944835; (Adult, RT-PCR) PMID:23029160; 1 more
- ndufb10: (Pharyngula:High-pec, RNA in situ); (Hatching:Long-pec, RNA in situ)
- mir145: (Hatching:Long-pec, RNA in situ) PMID:28531199; (Pharyngula:Prim-15, RNA in situ) PMID:28531199
- eed: (Adult, RT-PCR) PMID:34831364
- rigi: (Adult, RT-PCR) PMID:25265425
- il17rd: (Pharyngula:Prim-15, RNA in situ); (Pharyngula:Prim-25, RNA in situ)
- nek2: (Adult, RT-PCR) PMID:39621022
- atf4b: (Adult, RT-PCR) PMID:26227973
- agt: (Larval:Protruding-mouth, RNA in situ) PMID:16631158; (Adult, RT-PCR) PMID:16631158; 3 more
- smc2: (Larval:Day 4, RNA in situ) PMID:34572426; (Larval:Protruding-mouth, RNA in situ) PMID:34572426
- itih2: (Larval:Day 5, RNA in situ) PMID:16631158; (Larval:Day 5, RNA in situ); 3 more
- mix23: (Hatching:Long-pec, RNA in situ); (Pharyngula:High-pec, RNA in situ)
- fabp6: (Adult, RNA in situ) PMID:18492067; (Adult, RT-PCR) PMID:18492067; 1 more
- apoa1b: (Larval:Day 5, RNA in situ) PMID:16631158; (Larval:Day 4, RNA in situ) PMID:16631158; 2 more
- slc2a10: (Adult, RT-PCR) PMID:19458281; (Adult, RT-PCR) PMID:21553381
- rpl23: (Hatching:Long-pec, RNA in situ) PMID:23697888
- itln6: (Adult, RT-PCR) PMID:19100836
- furina: (Adult, RT-PCR) PMID:24178295; (Larval:Protruding-mouth, RNA in situ) PMID:23935514
- fgfr2: (Adult, RNA in situ) PMID:22820869; (Adult, RT-PCR) PMID:32332781; 2 more
- adamts14: (Adult, RT-PCR) PMID:25879701
- mgst1.2: (Adult, RT-PCR) PMID:25461745
- ntrk2b: (Adult, RT-PCR) PMID:39475794
- cry3a: (Adult, RT-PCR) PMID:27614751; (Larval:Day 5, RT-PCR) PMID:25544291
- cel.2 (carboxyl ester lipase, tandem duplicate 2): (Adult, RT-PCR) PMID:33662568
- ccnd1: (Juvenile:Days 45-89, RT-PCR) PMID:17997003; (Larval:Day 4, RNA in situ) PMID:28642062; 2 more
- stim1a: (Adult, RT-PCR) PMID:30889933
- inf2: (Larval:Protruding-mouth, immunohistochemistry) PMID:26086034
- mgst3a: (Adult, RT-PCR) PMID:25461745
- cpb1: (Adult, RT-PCR) PMID:23349717
- slc48a1a: (Adult, RT-PCR) PMID:30248094
- adgrd2: (Adult, RT-PCR) PMID:25715737
- otud6b: (Adult, RT-PCR) PMID:34183367
- ugt1ab: (Larval:Day 4, RNA in situ) PMID:28982700; (Larval:Day 5, RNA in situ); 3 more
- dhrs9: (Larval:Day 4, RNA in situ) PMID:16631158; (Larval:Day 4, RNA in situ) PMID:15967793; 8 more
- insig1: (Adult, RT-PCR) PMID:31301284; (Pharyngula:High-pec, RNA in situ); 1 more
- cxcl14: (Adult, RT-PCR) PMID:18778789
- daxx: (Adult, RT-PCR) PMID:25862973
- parp16: (Pharyngula:High-pec, RNA in situ); (Hatching:Long-pec, RNA in situ); 1 more
- furinb: (Adult, RT-PCR) PMID:24178295
- sphk2: (Adult, RT-PCR) PMID:23229546
- cpn1: (Adult, RT-PCR) PMID:16631158; (Larval:Protruding-mouth, RNA in situ) PMID:16631158; 2 more
- pcca: (Hatching:Long-pec, RNA in situ); (Adult, RT-PCR) PMID:21839851; 1 more
- hk1: (Adult, RT-PCR) PMID:19087890; (Adult, RT-PCR) PMID:30615194; 2 more
- pikfyve: (Adult, RT-PCR) PMID:18558518
- col4a6: (Pharyngula:Prim-25, RT-PCR) PMID:37002899
- glula: (Adult, RT-PCR) PMID:22750401; (Adult, RT-PCR) PMID:23349717
- adrb2b: (Adult, RT-PCR) PMID:21490253; (Adult, RT-PCR) PMID:27580812; 1 more
- cobll1b: (Hatching:Long-pec, RNA in situ); (Pharyngula:Prim-15, RNA in situ); 2 more
- kcnh6a: (Adult, RT-PCR) PMID:20438705
- ccr12b.1: (Adult, RT-PCR) PMID:19022503
- cyp27b1 (cytochrome P450 family 27 subfamily B member 1): (Juvenile:Days 45-89, RT-PCR) PMID:28514663; (Juvenile:Days 30-44, RT-PCR) PMID:28514663; 1 more
- irg1l: (Adult, RT-PCR) PMID:23593122
- ppp2r3a: (Adult, RT-PCR) PMID:27845735
- cfb: (Adult, RT-PCR) PMID:18657447; (Adult, RT-PCR) PMID:16631158
- atp7b: (Larval:Day 5, RNA in situ) PMID:16890543; (Larval:Day 5, RNA in situ) PMID:29473169
- fam76b: (Adult, RT-PCR) PMID:37838209
- insra: (Larval:Day 4, RNA in situ) PMID:26658317; (Adult, RT-PCR) PMID:20138234; 4 more
- gpnmb: (Adult, RT-PCR) PMID:35315333
- sgpp1b: (Adult, RT-PCR) PMID:23229546
- si:dkey-26c10.5: (Larval:Protruding-mouth, RNA in situ)
- adgrf3a: (Adult, RT-PCR) PMID:25715737
- ankrd6b: (Larval:Protruding-mouth, RNA in situ) PMID:21215262
- bfb: (Larval:Day 5, RNA in situ); (Larval:Days 7-13, RNA in situ); 2 more
- slc25a44b: (Adult, RT-PCR) PMID:23593122
- socs4: (Adult, RT-PCR) PMID:35204004
- rxfp2l: (Larval:Day 6, RT-PCR) PMID:23469178; (Larval:Day 5, RT-PCR) PMID:23469178; 1 more
- gys2 (glycogen synthase 2): (Hatching:Long-pec, RNA in situ); (Juvenile:Days 45-89, RT-PCR) PMID:32325903; 5 more
- pwp2h: (Larval:Protruding-mouth, RNA in situ) PMID:23408911; (Larval:Day 4, RNA in situ) PMID:23408911; 4 more
- dnm2b (dynamin 2b): (Adult, RT-PCR) PMID:23418470
- atp6v0d1: (Adult, RT-PCR) PMID:23375000
- mrap: (Adult, RT-PCR) PMID:29071448
- cpt2: (Adult, RT-PCR) PMID:21481936; (Larval:Days 7-13, RT-PCR) PMID:33513687
- nmnat1 (nicotinamide nucleotide adenylyltransferase 1): (Adult, RT-PCR) PMID:26618989
- myo1cb: (Larval:Protruding-mouth, immunohistochemistry) PMID:23715127
- ripk1l: (Adult, RT-PCR) PMID:35981661
- casp17: (Larval:Day 4, RNA in situ) PMID:29791492
- igfbp6a: (Adult, RT-PCR) PMID:19279291
- gpt: (Larval:Protruding-mouth, RNA in situ) PMID:16631158; (Larval:Day 5, RNA in situ) PMID:16631158; 2 more
- pah: (Pharyngula:High-pec, RNA in situ); (Hatching:Long-pec, RNA in situ); 1 more
- slc16a1b: (Pharyngula:High-pec, RNA in situ); (Pharyngula:Prim-25, RNA in situ); 2 more
- lgals3a: (Adult, RT-PCR) PMID:33986646
- uqcc2: (Pharyngula:High-pec, RNA in situ); (Pharyngula:Prim-15, RNA in situ); 2 more
- trpv6: (Adult, RT-PCR) PMID:15947067
- stk38l: (Pharyngula:Prim-15, RNA in situ); (Pharyngula:Prim-25, RNA in situ); 3 more
- m17: (Adult, RT-PCR) PMID:17307004
- prg4b (proteoglycan 4b): (Adult, RNA in situ) PMID:27434666
- ppat: (Hatching:Long-pec, RNA in situ); (Pharyngula:High-pec, RNA in situ); 1 more
- vmp1: (Pharyngula:Prim-25, RNA in situ); (Hatching:Long-pec, RNA in situ); 2 more
- nfe2l2b: (Adult, RT-PCR) PMID:22174413
- tgfbr2b: (Pharyngula:Prim-25, RNA in situ); (Pharyngula:Prim-15, RNA in situ)
- tm9sf1: (Adult, RT-PCR) PMID:20820770
- cirbpb: (Adult, RT-PCR) PMID:26227973
- znf365: (Adult, RT-PCR) PMID:29042450
- rars1: (Pharyngula:High-pec, RNA in situ); (Hatching:Long-pec, RNA in situ) PMID:34872004; 3 more
- aplp2: (Adult, RT-PCR) PMID:17937501
- ugt2b5: (Adult, RT-PCR) PMID:24728488
- vkorc1: (Adult, RT-PCR) PMID:25792234
- abcc4: (Adult, RT-PCR) PMID:25478949; (Larval:Day 4, RNA in situ) PMID:25478949
- lgi1a: (Juvenile:Days 30-44, RT-PCR) PMID:22053218
- yap1: (Larval:Protruding-mouth, RNA in situ) PMID:29859190
- ccr11.2: (Adult, RT-PCR) PMID:19022503
- adgrg9: (Adult, RT-PCR) PMID:25715737
- adamts10: (Adult, RT-PCR) PMID:25879701
